Phenotype: corneal epithelial cell
Organism: Danio rerio
Source: ZFIN single-gene phenotypes, by affected structure or process
Aspect: zebrafish anatomy
Identifier: ZFA:0009264
Synonyms: corneal epithelial cells
Parent terms: is a squamous epithelial cell

Genes whose perturbation gives this phenotype (6):
- cpamd8 (C3 and PZP like alpha-2-macroglobulin domain containing 8): (increased size) WT + CRISPR4-cpamd8 + CRISPR5-cpamd8 ZDB-PUB-200422-75; (increased size) WT + CRISPR2-cpamd8 + CRISPR3-cpamd8 ZDB-PUB-200422-75
- cdh2 (cadherin 2, type 1, N-cadherin (neuronal)): (cellular adhesivity corneal epithelial cell) cdh2<m117/m117> ZDB-PUB-100910-13
- prkci (protein kinase C, iota): (cellular adhesivity corneal epithelial cell) prkci<m567/m567> ZDB-PUB-100910-13
- crb2a (crumbs cell polarity complex component 2a): (cellular adhesivity corneal epithelial cell) crb2a<m289/m289> ZDB-PUB-100910-13
- epb41l5 (erythrocyte membrane protein band 4.1 like 5): (cellular adhesivity corneal epithelial cell) epb41l5<b781/b781> ZDB-PUB-100910-13
- pals1a (protein associated with LIN7 1, MAGUK p55 family member a): (cellular adhesivity corneal epithelial cell) pals1a<m227/m227> ZDB-PUB-100910-13
